fibromyxoid
Homo sapiens, Harmonizome dataset GeneRIF Biological Term Annotations

Set type: biological term
Association: gene-biological term associations from literature-supported statements describing functions of genes
Measurement: association by literature curation

Genes (9):
CLDN1 PHF1 APC CREB3L2 NEWENTRY EWSR1 CREB3L1 FUS MUC4
